Organism: Homo sapiens
Source: Harmonizome dataset GO Biological Process Annotations 2023
Set type: biological process
Association: gene-biological process associations from curated gene annotations
Measurement: association by literature curation

Genes (17):
APP CAPN1 CRHBP DLG4 SLC6A9 DAPK1 MAPK8IP2 PTK2B EPHB2 NLGN1 MEF2C OPRM1 IFNG RELN CCL2 CRH CCR2

Set: regulation of NMDA receptor activity
Any process that modulates the frequency, rate or extent of N-methyl-D-aspartate selective glutamate receptor activity. (Gene Ontology, GO_2000310)
Link: http://amigo.geneontology.org/amigo/term/GO_2000310
